# positive regulation of ATP metabolic process

Organism: Homo sapiens
Source: miEAA, miRPathDB GO Biological process mature

microRNAs (7):
hsa-miR-18b-5p, hsa-miR-21-5p, hsa-miR-27a-3p, hsa-miR-329-5p, hsa-miR-494-3p, hsa-miR-9-3p, hsa-miR-935
